# CDIP1

Organism: Homo sapiens
Source: miEAA, NPInter mature

microRNAs (5):
hsa-miR-3064-5p, hsa-miR-133a-3p, hsa-miR-324-3p, hsa-miR-133b, hsa-miR-6504-5p
